Organism: Homo sapiens
Source: Harmonizome dataset PFOCR Pathway Figure Associations 2024
Set type: pathway
Association: protein-pathway associations extracted from figures in published literature
Measurement: association by literature curation

Genes (14):
WIF1, GSK3B, LRP5, FRZB, MT-CO2, RAC1, MMP7, CCND1, PPARD, RHOA, CLDN1, APC, NRCAM, ENC1

Gene list: PMC10177184__F9
Evolutionary chart of human molecular pathway of WNT signaling (Pathway Figure Optical Character Recognition, )
Study: PMC10177184
Link: https://pfocr.wikipathways.org/figures/PMC10177184__F9.html
